# electron

Organism: Homo sapiens
Source: Harmonizome dataset GeneRIF Biological Term Annotations
Set type: biological term
Association: gene-biological term associations from literature-supported statements describing functions of genes
Measurement: association by literature curation

Genes (161):
XRCC6 TSG101 PRF1 NDOR1 CYC1 HGS ITGB3 APLP1 CYBB VIM SF3B1 XRCC5 QSOX1 MAPT MIR210 BRCA1 SFTPA2 NOX4 DICER1 SCN1A NGB APOA1 NTF3 SLC4A1 SLC31A1
TP53 APP POR CAMP C4A STOML2 EGFR ENOX2 AQP1 CYP1A2 FASN GABPA RAD51 CYP2W1 MYBPC3 NOS3 XPO1 MTRR ITGAX CFB DEFB103B NOS1 GPD2 CFTR VDAC1
HSPD1 NCF2 BCL10 S100A4 APC COL6A2 SF3B4 NDUFS1 CYP2C19 PDIA2 UQCRQ NTRK2 MT-ND2 MIP CYCS AQP2 RAB11A SOD2 CYP19A1 COL8A2 NCF1C COL6A1 VKORC1 GGCT NOS2
SLC17A7 S100A9 CYB5B SNCA NDUFA13 GFER VWF BDNF CDC25C CDKN1A VARS1 RAC1 ITGAL HSP90AA1 RHO SDHA NEWENTRY F8 CR1 PNLIP RPS3 NDEL1 ITGA2B ACADM DKK4
MB LTC4S ETFA COPA ABCC1 APOB CIAPIN1 ADAM10 CD207 HIF1A RYR2 NTRK1 MTARC1 SLC12A7 MTARC2 PDCD6IP VPS4B TARBP2 CARD11 FLAD1 PLAU CFL1 FXN CDK4 CA2
ABCA3 NDUFS4 NTRK3 SFTPA1 MCL1 CYB5R3 CYGB NGF KCTD5 CRYGD ERBB2 SUOX RAP1B RAC2 IAPP CISD1 ANXA5 STAT3 CDC37 C4B CALM1 AMBP MUC1 KCNH5 CYP3A4
TM9SF1 GM2AP1 SF3B6 KDM1A CLTC RAB6A PSENEN UQCR10 ERO1A COX4I1 ETFB
